Organism: Sulfolobus acidocaldarius DSM 639
Source: iModulonDB, dataset modulome
Method: independent component analysis of an RNA expression compendium
Expression variance explained: 0.26%

Member genes:
- SACI_RS11855: putative integrase

iModulon: single_gene_5 iModulon
Category: Uncharacterized
